PFKFB1 (Homo sapiens): relations recorded in curated interaction databases

PFKFB1 interacts with AKT1 (BioGRID) [PMID 15896703]; APP (BioGRID) [PMID 21832049]; DDIT4L (IntAct/BioGRID) [PMID 32296183]; GCK (IntAct) [PMID 11522786]; HNRNPL (BioGRID) [PMID 28611215]; KATNBL1 (IntAct/BioGRID) [PMID 32296183]; KIF14 (BioGRID) [PMID 31586073]; MAPK3 (IntAct/BioGRID) [PMID 18230642, 18624398]; NCOR1 (IntAct) [PMID 26120082]; NR1H2 (IntAct) [PMID 26120082]; NR1H3 (IntAct) [PMID 26120082]; PASK (IntAct) [PMID 21418524]; PDE4A (IntAct/BioGRID) [PMID 32296183]; PFKFB3 (IntAct/BioGRID) [PMID 32296183]; PFKFB4 (IntAct/BioGRID) [PMID 32296183, 33961781]; PIK3R2 (IntAct) [PMID 28169297]; PLEKHG4 (IntAct/BioGRID) [PMID 32296183]; PRKACA (BioGRID) [PMID 15896703]; PRKCA (BioGRID) [PMID 15896703]; SOX2 (BioGRID) [PMID 34732716]; UBQLN2 (BioGRID) [PMID 30442662]; VWC2 (IntAct/BioGRID) [PMID 32296183]; ZNF276 (IntAct/BioGRID) [PMID 32296183]; ZNF474 (IntAct/BioGRID) [PMID 32296183]; ZNF655 (IntAct/BioGRID) [PMID 32296183].
PFKFB1 interacts with ZNF688 (IntAct/BioGRID) [PMID 32296183]; ZNF785 (BioGRID) [PMID 32296183].